nephronophthisis
Homo sapiens, Enrichr library OMIM Expanded

Set type: genes associated with a disease
Resource: http://www.omim.org/downloads

Genes (83):
JAK1, CGA, ARNT, CCND1, ADCY2, IGF1R, GNAI2, PRKACA, NEK8, NR2F1, AIP, PIK3R1, INVS, CEBPA, STAT3, AXIN2, EGFR, TSHB, RELA, GNAQ, GTF2B, NFKB1, GIPC1, PPP2CA, PLAG1,
KPNA2, PTPRU, NPHP4, PPARA, SMAD1, HSP90AA1, LHB, THRA, CAV1, CSNK2A2, FOS, CAV3, ADCY5, CSNK2A1, NCOR2, CTNNB1, HNF1B, TSHR, CDX2, LHCGR, PTPRK, APC, PTK2, CTBP1, DRD2,
CXCR2, NPHP3, NPHP1, JAK2, CREBBP, ADORA2A, DRD1, GNAS, EP300, TFAP2A, PTGIR, AKAP13, BUB1, ADCY1, AHR, HDAC2, NHERF1, ARHGEF4, HNF1A, RGS18, POU2F1, PTPN13, CREB1, FUS, MEN1,
CRHR1, HMGA2, CDK1, IQGAP1, VIPR1, ADRB2, HNF4A, OPRD1
